Organism: Homo sapiens
Source: Harmonizome dataset CCLE Cell Line Proteomics
Set type: cell line
Association: gene-cell line associations by differential expression of genes across cell lines
Measurement: protein expression by mass spectrometry

Genes (340):
MAGED1, PARG, NFKBIL1, PRR14, DDR2, PPP2R3A, SERPINA3, SHFL, ASXL2, CHCHD1, FHIP2A, MICA, PTGES2, ENPP1, MRPL2, AKR7A2, SOX2, NPRL2, ASCC1, XIRP1, GSTCD, SEMA4D, VPS26B, METTL8, GTF2H2,
LRP11, ACTL8, VPS37B, TRIM44, TLR3, RNF31, HGSNAT, SHPK, URM1, RTKN, ST7, MYO1B, POLDIP2, CMIP, ARHGEF11, NAA38, LETM1, TJP1, WIPF2, OTUD6B, CHAF1B, PPIF, TIMM22, ANKRD28, TCAF1,
MFSD12, SLC5A6, MAP3K7, TSG101, DNAJC19, FAM171A2, PRPF3, ATP5F1A, EP300, TPR, CDC50B, SEPHS2, NCKAP1L, ACP3, NBEA, MTHFD1, NBEAL2, TM7SF2, USP19, CEP170B, SPNS1, SYK, FANCA, SPAST, ZNRF2,
CLDN7, EZR, KIF2A, SLIT1, THOC2, MKI67, SEC13, NDUFS6, ARHGEF17, MAP2K4, THAP4, HP1BP3, COX7C, MRS2, KIF15, PLEKHA4, GALM, GFM1, DOHH, VPS26C, VEZF1, RIOX2, CYFIP2, UBA5, DUSP12,
MX1, WNK1, SUGP1, TUBGCP3, ETNK1, SEC22A, SLC39A1, SLC41A3, BCAS1, RPP14, MLLT3, PSTPIP2, SCARB1, RABEP2, IRF2BP1, VCAN, FSTL3, SERPINH1, SLC25A29, R3HDM2, DCLK2, CHPF2, FNBP1, HDAC6, RAB11FIP5,
APMAP, DENND4A, C2CD5, NUDT16, WIZ, HEBP2, TKFC, MTR, LBR, CYB5R2, HLA-C, NDUFA11, ARHGAP25, CBARP, FASTKD4, CAMKK2, ZNF451, NDUFAF6, COQ10A, NUFIP1, ATOX1, EPHB4, DNAJC6, MRPL21, SHCBP1,
ELOVL1, AKT1, TRAPPC2, TMEM9, RPS20, PYCR2, RINT1, ECE2, ITGA6, COMMD5, FERRY3, MLPH, HCFC1, INPP5A, COQ9, FOXA1, TMEM115, VCP, BCORL1, SUSD2, FKBP10, FNTA, NSF, ARL6IP5, KPNA6,
TRIP13, NHSL1, MRRF, ARMC1, COMMD2, PSMC4, DYRK1A, TMEM63A, TELO2, P4HA1, EXOSC9, MYO1D, ATP5F1B, XPO6, LMAN2, ERC1, TJP3, RNF40, TYMS, ARFGEF3, PPT2, ATG5, KNSTRN, TIMELESS, ZBTB14,
PDPK1, AFG3L2, NR5A1, MTMR6, TBC1D23, FAM76A, MTRR, AGPAT5, NOC4L, SSB, STING1, PHF23, COPS6, MOCS2, MARK1, ADAT1, IKBKG, RMDN1, TRIM21, TAF15, DIP2B, CSTF1, SCAF11, HRAS, ESCO2,
CTNND2, ARF6, NUFIP2, MAPKAPK3, SAE1, TAGLN2, CDC20, PPFIBP1, QDPR, STK3, SDHD, SPATS2L, SPAG5, JUND, GEMIN5, EIF2S1, GTF2H3, GDI1, SMPD1, CENPF, NEDD4, UBAP1, ATP5MF-PTCD1, TARS3, DNM2,
MRM3, DKK1, HPCAL4, PI4KB, ROR2, TIA1, SHMT2, THADA, CCDC186, IPO4, FBXO38, ZNF177, MEPCE, IQSEC1, FAM114A2, HAUS1, HYPK, DPM3, CRTC1, ZBTB24, FAM234A, MYADM, SQSTM1, GLS, RIC8B,
PLA2G4A, RIC8A, PTPRJ, STRN3, LSM7, FECH, SF3B1, SLC25A21, CHCHD3, TP53I11, CMPK2, SIRT5, FARP2, KIF22, TOR4A, MAPRE2, PYM1, MRPS10, DNAJC7, NDUFC2, RPS14, PHB1, IKZF2, ZSWIM9, PSMC1,
ARHGAP39, KRT23, OAS2, CNOT9, RBM41, AFDN, APBB1IP, CDKN2A, BCAR1, PPRC1, CCDC92, TULP3, GRIPAP1, SAP30L, TTC21B, EEF1A2, UQCRFS1, CAPRIN1, MTHFD2, TUBG1, SHMT1, ENPP4, CRYBG2, CRYBG3, SHPRH,
IBA57, MVD, PDIA4, SYNPO2, ZNHIT2, VPS72, SEC16A, SNRNP70, CLIC3, UCK2, NFIC, EIF3K, EIF4E2, ATG13, KCTD12

Gene list: RERFLCSQ1_LUNG
Lung Squamous Cell Carcinoma cell line (Cancer Cell Line Encyclopedia)
Link: https://depmap.org/portal/cell_line/RERFLCSQ1_LUNG
